GO term: P-type divalent copper transporter activity
Species: Pseudomonas aeruginosa PAO1
Database: Gene Ontology annotations
Description: Enables the transfer of a solute or solutes from one side of a membrane to the other according to the reaction: ATP + H2O + Cu2+(in) = ADP + phosphate + Cu2+(out).
Identifier: GO:0043682
Parent terms: is a copper ion transmembrane transporter activity; is a P-type ion transporter activity; is a ATPase-coupled monoatomic cation transmembrane transporter activity
Aspect: molecular function
Evidence codes: IEA electronic annotation

Genes annotated directly (1):
- PA3920 (metal transporting P-type ATPase): enables, IEA
